# nerve maturation (GO:0021682)

Organism: Mus musculus
Source: miEAA, GO Annotations indirect mature

microRNAs (3):
mmu-miR-324-3p, mmu-miR-223-3p, mmu-miR-30e-5p
